# energy reserve metabolic process

Organism: Macaca mulatta
Source: Gene Ontology annotations
Aspect: biological process
Evidence codes: IBA biological aspect of ancestor; IEA electronic annotation

The chemical reactions and pathways by which a cell derives energy from stored compounds such as fats or glycogen.

Genes annotated directly (4):
- ADGRF5 (adhesion G protein-coupled receptor F5): involved in, IBA
- GFPT1 (glutamine--fructose-6-phosphate transaminase 1): involved in, IEA
- GFPT2 (glutamine-fructose-6-phosphate transaminase 2): involved in, IEA
- LEP (leptin): involved in, IBA

Further genes annotated to more specific terms (33):
ACADM, AGL, ATG12, ATG2A, ATG2B, ATG3, EPM2A, GAA, GABARAPL1, GBE1, GSK3B, GYG1, GYG2, GYS1, GYS2, NHLRC1, NR1D1, PGM2, PHKA1, PHKA2, PHKB, PHKG1, PHKG2, PPP1R3C, PRKAG2,
PYGB, PYGL, PYGM, RB1CC1, UGP2, WDR45B, WIPI1, WIPI2

Identifier: GO:0006112
Synonyms: energy reserve metabolism
Parent terms: is a energy derivation by oxidation of organic compounds
Child terms with annotated genes: glycogen metabolic process (33)
